Term: type 1 diabetes mellitus
Species: Homo sapiens
Database: DISEASES (Jensen lab), experiments channel; confidence from 1 to 5
Description: A diabetes mellitus that is characterized by destruction of pancreatic beta cells resulting in absent or extremely low insulin production.
Identifier: DOID:9744
Synonyms: autoimmune diabetes; brittle diabetes mellitus; CHILDHOOD ONSET DIABETES MELLITUS; diabetes mellitus, type I; IDDM; IDDM1
Parent terms: is a autoimmune disease of endocrine system; is a primary immunodeficiency disease; is a diabetes mellitus

Genes annotated directly: confidence 2, TIGA (15):
- AP4B1 (adaptor related protein complex 4 subunit beta 1)
- DCLRE1B (DNA cross-link repair 1B)
- HLA-DQA1 (major histocompatibility complex, class II, DQ alpha 1)
- IGF2 (insulin like growth factor 2)
- HIPK1 (homeodomain interacting protein kinase 1)
- HLA-DQA2 (major histocompatibility complex, class II, DQ alpha 2)
- HLA-DRB1 (major histocompatibility complex, class II, DR beta 1)
- PTPN22 (protein tyrosine phosphatase non-receptor type 22)
- RSBN1 (round spermatid basic protein 1)
- BCL2L15 (BCL2 like 15)
- INS-IGF2 (INS-IGF2 readthrough)
- PHTF1 (putative homeodomain transcription factor 1)
- INS (insulin)
- TH (tyrosine hydroxylase)
- HLA-DQB2 (major histocompatibility complex, class II, DQ beta 2)

Genes annotated directly: confidence 1, TIGA (7):
- CUX2 (cut like homeobox 2)
- ATXN2 (ataxin 2)
- IL2RA (interleukin 2 receptor subunit alpha)
- SH2B3 (SH2B adaptor protein 3)
- PFKFB3 (6-phosphofructo-2-kinase/fructose-2,6-biphosphatase 3)
- PHETA1 (PH domain containing endocytic trafficking adaptor 1)
- RBM17 (RNA binding motif protein 17)
